Organism: Homo sapiens
Source: Rat Genome Database disease ontology annotations
Evidence codes: IAGP association of genotype and phenotype

Genes annotated directly (1):
- MAG (myelin associated glycoprotein): IAGP from ClinVar; IAGP from OMIM; IAGP from ClinVar PMID:16199547; 4 more

Disease: hereditary spastic paraplegia 75
A hereditary spastic paraplegia that has material basis in mutation in the MAG gene on chromosome 19q13.
Identifier: DOID:0110820
Synonyms: autosomal recessive spastic paraplegia 75; autosomal recessive spastic paraplegia type 75; SPG75
Parent terms: is a autosomal recessive disease; is a cognitive disorder; is a hereditary spastic paraplegia
